# base-excision repair, gap-filling

Organism: Candida albicans SC5314
Source: Gene Ontology annotations
Aspect: biological process
Evidence codes: IBA biological aspect of ancestor

Repair of the damaged strand by the combined action of an apurinic endouclease that degrades a few bases on the damaged strand and a polymerase that synthesizes a 'patch' in the 5' to 3' direction, using the undamaged strand as a template.

Genes annotated directly (2):
- POL2 (DNA polymerase epsilon catalytic subunit): involved in, IBA
- POL3 (DNA-directed DNA polymerase delta): involved in, IBA

Identifier: GO:0006287
Parent terms: is a DNA metabolic process; part of base-excision repair
